Lung_Fu07_36genes
Homo sapiens, GeneSigDB

Table 5. Genes regulated more than 2 folds by emodin treatment for 24 hours in NCI-H446 cells Fold changes are shown by comparing mRNA expression levels of emodin-treated NCI-H446 cells with that of the control cells on microarray.

Tissue: Lung
Study organism: Human
Platform: Custom cDNA Array
Source paper: PMID 17935676, Table51

Genes (36):
- E2F3 (E2F transcription factor 3)
- PQBP1 (polyglutamine binding protein 1)
- ZNF358 (zinc finger protein 358)
- TUBA1B (tubulin alpha 1b)
- MMP19 (matrix metallopeptidase 19)
- KRAS (KRas proto-oncogene, GTPase)
- NARF (nuclear prelamin A recognition factor)
- ALDOA (aldolase, fructose-bisphosphate A)
- HLA-E (major histocompatibility complex, class I, E)
- UQCRH (ubiquinol-cytochrome c reductase hinge protein)
- GABRE (gamma-aminobutyric acid type A receptor subunit epsilon)
- NDUFB7 (NADH:ubiquinone oxidoreductase subunit B7)
- MT3 (metallothionein 3)
- RPL3 (ribosomal protein L3)
- NUPR1 (nuclear protein 1, transcriptional regulator)
- POLR3K (RNA polymerase III subunit K)
- SERPINA3 (serpin family A member 3)
- HDAC1 (histone deacetylase 1)
- SERTAD3 (SERTA domain containing 3)
- PFKP (phosphofructokinase, platelet)
- B4GALT1 (beta-1,4-galactosyltransferase 1)
- IRS1 (insulin receptor substrate 1)
- TUSC2 (tumor suppressor 2, mitochondrial calcium regulator)
- BST1 (bone marrow stromal cell antigen 1)
- CBS (cystathionine beta-synthase)
- CAV1 (caveolin 1)
- MLH1 (mutL homolog 1)
- NACA (nascent polypeptide associated complex subunit alpha)
- CD1D (CD1d molecule)
- CTNND1 (catenin delta 1)
- TAP1 (transporter 1, ATP binding cassette subfamily B member)
- CDK7 (cyclin dependent kinase 7)
- MRPL4 (mitochondrial ribosomal protein L4)
- PHB2 (prohibitin 2)
- PDE9A (phosphodiesterase 9A)
- TWF2 (twinfilin actin binding protein 2)
